Organism: Homo sapiens
Source: ChEA3, Enrichr query co-occurrence library
Content: the 300 genes that most often appear with the factor in gene lists submitted for enrichment analysis

Co-occurring genes (295):
LHX2, CACNA1A, TBR1, EGR1, LPAR1, OTX1, S100G, PTP4A3, LHX1, DLX1, SLC30A3, FEZF2, DLX2, LMX1B, CHD6, PAX6, EOMES, NRN1, ONECUT2, POU3F3, GATA3, PAX2, NEUROD2, FOXG1, BCL11A,
SATB2, CELSR1, BCL11B, PAX7, UNC5A, BHLHE40, LEF1, AURKB, MAFB, FOS, CDH22, CADPS2, HHAT, MSX1, CUX2, LHX6, HOOK2, NFIX, MEIS1, EGR3, FOXC1, POU3F1, ZIC2, NCOA3, NEUROG2,
LHFPL3, EMX2, OTX2, DMRTA2, SLC6A2, NR2F2, ESRRG, RPRM, ALX4, PRDM8, NR4A2, NXPH4, SIX3, EN2, OSER1, DPYSL2, FOXB1, EFNA5, ANK1, NFATC1, NR5A1, BDNF, POU3F2, BMP7, BHLHE22,
CHRNA4, NPPC, WNT7B, IGSF21, DLX6, NTN1, NPAS1, INSM1, ZBTB16, NR2E1, MRTFA, MNX1, GATA4, LHX9, POU4F1, LRIG1, FZD9, LINGO1, BARX1, NR2F1, PLPPR3, DLX5, NELL2, PXDN, SOX17,
EBF2, WNT10A, EPHA4, SOX2, MECOM, CYP26B1, CPLX2, MPPED1, CYP1B1, SALL1, CDK5R2, CASZ1, PRDM16, TFAP2A, NEUROD1, GDF15, GBX2, EBF3, GAD1, IRX1, SLC17A7, PROX1, OVOL2, FOXC2, CHGA,
PTPRN2, ALDH1A2, CYP26A1, CHST8, NFIB, FOSL2, TESC, EN1, RGMA, FOXD3, DLGAP2, LGALS12, NGEF, CRLF1, SOX21, SLIT3, PKNOX2, LRP2, RTN4RL2, NFIA, BARHL2, NEUROD6, CADM1, KCNH4, GATA2,
ABCD1, MSX2, CACNA1E, MEIS2, MLF2, RHBDL3, SP8, PCDH8, ATF3, GPRIN1, ADRA2C, ADCY1, NPTX1, SIM2, NR5A2, SHOX2, SOX9, TBX1, ONECUT1, SP5, HOOK1, CAMK2N1, GRM4, PDZRN3, IRX3,
IGFBP2, HOXD10, KCNK12, CDKN1A, ITPKA, FOXP1, CTDSP2, BMP2, CDH4, FSTL4, ETV4, GFI1, TRPM2, HAND1, CRHR1, NPTX2, BRSK2, MYCN, TFAP2C, LOXL2, UNCX, JPH3, DDIT4, FOXD1, KIAA1217,
PITX2, GABBR2, FOSB, SEMA5B, LGALSL, PTPRU, CNTNAP2, RTN4RL1, NPAS3, FOXQ1, SYT7, ITM2C, FZD1, EGR4, NAV2, LMO1, EBF1, SP9, HEY1, FGFR3, ASPNAT, RORA, JUN, EGR2, PITX1,
DDR2, TOX, PAX5, KCNC1, TWIST1, GATA6, LHX4, HOXD11, ID3, SDK1, PKN1, NUAK1, ISL1, DLL1, VAX1, PAX3, CLSTN2, MGAT5B, CACNA1I, FRAS1, SEL1L3, SFRP1, NRG1, GFRA1, VSTM2L,
NHLH2, NXPH3, FADS1, FOXP2, CCND2, TSHZ3, CBLN1, NEURL1, NPY, ATP2B4, SERPINB8, GATA5, MN1, ZIC1, UNC5B, GNG4, SIX2, ECEL1, GRIK3, SOX1, HOXB7, PPP1R1B, ID4, IRX2, GDNF,
SATB1, AFF3, SFRP2, KCNC4, EVX1, MMP25, ISL2, UBA2, MKX, ALDH1A3, CXCR4, IRX5, PCDH7, ZFHX3, RFX4, SIX1, NEUROG1, ENC1, EEF1A2, LMX1A

Transcription factor: EMX1 (empty spiracles homeobox 1)
